GO term: anti-Mullerian hormone receptor signaling pathway
Species: Mus musculus
Database: Gene Ontology annotations
Description: The series of molecular signals initiated by the binding of anti-Mullerian hormone to its receptor on the surface of a target cell, and ending with the regulation of a downstream cellular process, e.g. transcription. Upon ligand binding, the receptor  forms a complex consisting of two type II and two type I transmembrane serine/threonine kinases. Type II receptors phosphorylate and activate type I receptors which autophosphorylate, then bind and activate SMAD transcriptional regulators.
Identifier: GO:1990262
Synonyms: anti-Mullerian hormone signaling pathway
Parent terms: is a cell surface receptor protein serine/threonine kinase signaling pathway
Aspect: biological process
Evidence codes: IDA direct assay; IEA electronic annotation; ISO sequence orthology; ISS sequence or structural similarity

Genes annotated directly (5):
- Smad5 (SMAD family member 5): involved in, ISS; IEA; ISO
- Bmpr1a (bone morphogenetic protein receptor, type 1A): acts upstream of or within, ISO | involved in, IDA PMID:24312319; IEA; ISO
- Amhr2 (anti-Mullerian hormone type 2 receptor): acts upstream of or within, IDA PMID:23624077; ISO | involved in, ISS; IEA; ISO
- Amh (anti-Mullerian hormone): acts upstream of or within, ISO | involved in, ISS; ISO
- Smad1 (SMAD family member 1): involved in, ISS; IEA; ISO
